Set: kinase activator activity
Species: Homo sapiens
Database: Harmonizome dataset GO Molecular Function Annotations 2023
Description: Increases the activity of a kinase, an enzyme which catalyzes of the transfer of a phosphate group, usually from ATP, to a substrate molecule. (Gene Ontology, GO_0019209)
Link: http://amigo.geneontology.org/amigo/term/GO:0019209
Set type: molecular function
Association: gene-molecular function associations from curated gene annotations
Measurement: association by literature curation

Genes (45):
- PDE8A (phosphodiesterase 8A)
- MOB1A (MOB kinase activator 1A)
- RGCC (regulator of cell cycle)
- TREM2 (triggering receptor expressed on myeloid cells 2)
- TYROBP (transmembrane immune signaling adaptor TYROBP)
- AGAP2 (ArfGAP with GTPase domain, ankyrin repeat and PH domain 2)
- MT3 (metallothionein 3)
- RPLP1 (ribosomal protein lateral stalk subunit P1)
- GPRC5A (G protein-coupled receptor class C group 5 member A)
- MYD88 (MYD88 innate immune signal transduction adaptor)
- MALT1 (MALT1 paracaspase)
- MOB2 (MOB kinase activator 2)
- MAP2K1 (mitogen-activated protein kinase kinase 1)
- MOB1B (MOB kinase activator 1B)
- MARK2 (microtubule affinity regulating kinase 2)
- MOB3A (MOB kinase activator 3A)
- DBF4B (DBF4B-CDC7 kinase regulatory subunit)
- PRKAG2 (protein kinase AMP-activated non-catalytic subunit gamma 2)
- NCKAP1L (NCK associated protein 1 like)
- GPRC5C (G protein-coupled receptor class C group 5 member C)
- ACVR2A (activin A receptor type 2A)
- SPDYA (speedy/RINGO cell cycle regulator family member A)
- MAP3K20 (mitogen-activated protein kinase kinase kinase 20)
- ETFA (electron transfer flavoprotein subunit alpha)
- GPRC5B (G protein-coupled receptor class C group 5 member B)
- IRAK4 (interleukin 1 receptor associated kinase 4)
- ZRANB1 (zinc finger RANBP2-type containing 1)
- BCL10 (BCL10 immune signaling adaptor)
- STK11 (serine/threonine kinase 11)
- MOB3B (MOB kinase activator 3B)
- CAB39 (calcium binding protein 39)
- DUSP19 (dual specificity phosphatase 19)
- NEK9 (NIMA related kinase 9)
- DAXX (death domain associated protein)
- MOB3C (MOB kinase activator 3C)
- GPRC5D (G protein-coupled receptor class C group 5 member D)
- IL2 (interleukin 2)
- WNT11 (Wnt family member 11)
- EPO (erythropoietin)
- RPTOR (regulatory associated protein of MTOR complex 1)
- AKT1 (AKT serine/threonine kinase 1)
- BMPR2 (bone morphogenetic protein receptor type 2)
- WNK1 (WNK lysine deficient protein kinase 1)
- CDK5R1 (cyclin dependent kinase 5 regulatory subunit 1)
- STRADA (STE20 related adaptor alpha)
